Organism: Candida albicans SC5314
Source: Gene Ontology annotations
Aspect: biological process
Evidence codes: IBA biological aspect of ancestor; IEA electronic annotation

Genes annotated directly (2):
- CAALFM_C201070WA (DNA-directed RNA polymerase I subunit): involved in, IBA
- CAALFM_C202630WA (uncharacterized protein): acts upstream of or within, IEA

GO term: RNA polymerase I preinitiation complex assembly
The formation of a large multiprotein-DNA complex that self-assembles on gene promoter through the sequential recruitment of the general initiation factors that compose the preinitiation complex (PIC) (which includes including UBF, SL1, RRN3 and TBP in human). The PIC engages RNA polymerase I on its DNA template strand and sparks polymerization of the first few RNA nucleotides.
Identifier: GO:0001188
Synonyms: RNA polymerase I transcriptional preinitiation complex assembly
Parent terms: is a transcription preinitiation complex assembly; part of transcription initiation at RNA polymerase I promoter
